Organism: Homo sapiens
Source: Enrichr library ChEA 2022
Set type: target genes near binding peaks of a transcription factor in ChIP experiments
Resource: https://maayanlab.cloud/chea3/

Genes (478):
ABTB2, ACSF3, ADAT2, AGPAT5, AGR2, AKR1D1, ALDOA, ANAPC13, ANK3, ANKRD46, ANXA9, AP4E1, APP, ARHGAP11B, ARHGEF6, ARID5B, ARL6IP1, ARMC1, ASPM, ASXL1, ATAD2, ATF1, ATF7IP, ATMIN, ATP2B4,
ATR, B4GALT7, BATF, BCAR3, BCAS4, BEGAIN, BMPR1B, BPTF, BRINP2, C1QTNF6, CA13, CCDC124, CCDC166, CCDC59, CCDC85C, CCN5, CCNA1, CCNA2, CCNB1, CCNB2, CCNF, CDC20, CDC25B, CDC25C, CDCA2,
CDCA4, CDH26, CDK1, CDK10, CDK16, CDK19, CDKN2D, CDKN3, CDS1, CENPA, CENPF, CEP192, CEP55, CFAP144, CFAP45, CHD1L, CHEK2, CIP2A, CKAP2, CKAP2L, CKS2, CLTC, CNIH4, CNNM2, CNTRL,
COMMD2, COMTD1, COPS2, COPS4, COPS7B, COX8A, CPSF1, CPSF2, CSAD, CSTF1, CTNND2, CYSRT1, DCAF10, DCAF7, DDX18, DDX47, DDX55, DECR1, DEPDC1B, DHX8, DLC1, DNPEP, DOCK4, DOK7, DPP8,
DPY19L4, DRG2, DSTYK, DUSP10, DYNLL2, ECH1, ECT2, EHF, ELAC2, ELF3, EMC3, EMC9, EML6, ENC1, EPHB1, EPS8, ERGIC1, ESPL1, ESR1, ESRP1, ESRP2, ESYT2, EXPH5, EZH2, FAM110A,
FAM156A, FAM227B, FBXL18, FBXO31, FBXO5, FGD4, FHL2, FLT1, FNDC3B, FOS, FOXA1, FREM2, FRMD4B, FZD2, FZR1, GABPB2, GALNS, GALNT10, GAPVD1, GAS2L3, GINS1, GLI3, GMEB2, GPRC5A, GPSM2,
GRB10, GRB14, GREB1, GRHL2, GSE1, GSTP1, GTF3C3, GTF3C5, GTSE1, H2AC21, H2AX, H3C2, H3C8, H4C3, H4C4, H4C5, H4C8, HAUS7, HDGF, HJURP, HMGB2, HMMR, HNRNPA2B1, HP1BP3, HYLS1,
ID1, IFT122, IGSF9, IKBKG, ILF2, ILKAP, INCENP, INTS1, INTS13, INTS5, IP6K2, IQCH, IRF2BPL, IST1, JPT1, JRK, JUP, KALRN, KANSL2, KBTBD2, KCNK2, KCTD3, KDM1A, KIAA0232, KIAA1217,
KIF11, KIF14, KIF18B, KIF20A, KIF20B, KIF23, KIF2C, KIF4A, KIFC1, KL, KLF6, KMT5A, KNSTRN, KPNA2, KRT18, KRT8, KRT86, KRTAP3-1, LBR, LGALS8, LIMA1, LIMCH1, LIN54, LLGL2, LMNA,
LMNB1, LPIN3, LRATD2, LRCH4, LSM5, LYSMD3, MACC1, MACROD1, MAD2L1BP, MAFB, MAZ, MCCC1, MDP1, MED23, MESP1, METTL1, METTL15, METTL2A, METTL6, MIS18BP1, MKI67, MKRN1, MKRN2, MLLT11, MPDZ,
MRPL1, MRPL16, MRPL3, MRPL9, MS4A7, MTAP, MTERF1, MTF2, MXD3, MZT1, N4BP3, NAALADL2, NCAPD2, NCAPH, NDC80, NDE1, NDUFC2-KCTD14, NDUFS3, NEK10, NEK2, NEURL1B, NFATC4, NFE2L2, NFIA, NOC3L,
NR1H3, NR2F2, NT5C2, NTMT1, NUCKS1, NUDT6, NUF2, OR13J1, ORAI3, OSBPL10, OSBPL8, OTUD7B, OVOL2, PABPC4L, PAFAH2, PAK4, PAM, PARD3, PARPBP, PCYT1A, PDE4DIP, PDZK1, PET117, PGAP2, PIF1,
PIK3C2G, PIM1, PIMREG, PIP4P1, PKIB, PLB1, PLEKHG3, PLK1, PMP22, POLG, POLR3B, POLR3E, POM121, PPARD, PPM1B, PPM1H, PPM1L, PPP1R10, PPP2R5C, PPP6R1, PPP6R3, PRC1, PREX1, PSMD6, PSMF1,
PTDSS1, PTMS, PTPRF, PTPRR, PTTG1, RAB13, RAB8A, RACGAP1, RAPGEF3, RBL2, RBM34, RBSN, RCCD1, REEP4, RFC3, RFX1, RGS3, RHEB, RNF223, RNF26, RNFT2, RPL29, RPL5, RPLP0, RPS20,
RPS7, RPS8, RRM2, RTF2, RTL9, S100A16, SACK1A, SACK1D, SALL4, SCLT1, SCNN1G, SDC1, SEC31A, SEMA3C, SEPHS1, SETDB1, SF3B3, SF3B6, SFPQ, SGPL1, SHISA9, SKA2, SLC25A51, SLC7A2, SLC7A8,
SLC9A1, SLX4IP, SMAD3, SMARCD2, SMC4, SMG8, SNIP1, SNRPD1, SNX5, SPAG17, SPG7, SPR, SPRED2, SPTSSB, SQSTM1, SRI, SRSF5, SSBP3, ST3GAL5, STAP2, STPG1, STPG4, STX16, SUDS3, SUGP1,
SULF2, SULT2B1, SUN2, SYBU, SYDE2, TAF5, TAMM41, TARP, TBC1D8, TBC1D9, TBL1X, TBX2, TCEANC, TCHP, TDP1, TEDC1, TFAP2C, TFF1, TGIF1, THEM4, TIPE1, TMCC2, TMED2, TMEM229A, TMPRSS3,
TNK2, TNRC18, TOP2A, TPD52L1, TPK1, TPX2, TRAPPC9, TRIB1, TRIM37, TRIM59, TRIQK, TROAP, TRUB2, TTC9C, TTF2, TUBA1C, TUBB4B, TUT1, TYSND1, UBA5, UBALD1, UBALD2, UBE2C, UBE2S, UBE2T,
UBR5, UBXN11, UGT2B15, UGT2B7, UHRF1, USP19, USPL1, VANGL1, VAV3, VEPH1, VIRMA, VPS4A, WDR74, WEE1, XRCC6, ZBP1, ZBTB45, ZBTB6, ZBTB7B, ZC3H10, ZCCHC8, ZMYND8, ZNF165, ZNF23, ZNF3,
ZNF385A, ZNF462, ZNRF1

Set: FOXM1 26456572 ChIP-Seq MCF-7 Human BreastCancer
Study: PMID:26456572
